NTRK2
Homo sapiens, Harmonizome dataset PhosphoSitePlus Substrates of Kinases

neurotrophic tyrosine kinase, receptor, type 2. This gene encodes a member of the neurotrophic tyrosine receptor kinase (NTRK) family. This kinase is a membrane-bound receptor that, upon neurotrophin binding, phosphorylates itself and members of the MAPK pathway. Signalling through this kinase leads to cell differentiation. Mutations in this gene have been associated with obesity and mood disorders. Alternative splicing results in multiple transcript variants. [provided by RefSeq, May 2014] (NCBI Entrez Gene Database, 4915)

Link: http://www.ncbi.nlm.nih.gov/gene/4915
Set type: kinase
Association: substrate-kinase associations from low-throughput or high-throughput phosphoproteomics data
Measurement: association by data aggregation

Genes (4):
KCNA3, NTRK2, SHC3, TIAM1
